Organism: Danio rerio
Source: Gene Ontology annotations
Aspect: biological process
Evidence codes: ISS sequence or structural similarity

Genes annotated directly (1):
- metrnla: involved in, ISS

GO term: brown fat cell differentiation
The process in which a relatively unspecialized cell acquires specialized features of a brown adipocyte, an animal connective tissue cell involved in adaptive thermogenesis. Brown adipocytes contain multiple small droplets of triglycerides and a high number of mitochondria.
Identifier: GO:0050873
Synonyms: brown adipocyte cell differentiation; brown adipocyte differentiation
Parent terms: is a fat cell differentiation
